Set: nampt
Species: Homo sapiens
Database: Harmonizome dataset GeneRIF Biological Term Annotations
Description: nicotinamide phosphoribosyltransferase. This gene encodes a protein that catalyzes the condensation of nicotinamide with 5-phosphoribosyl-1-pyrophosphate to yield nicotinamide mononucleotide, one step in the biosynthesis of nicotinamide adenine dinucleotide. The protein belongs to the nicotinic acid phosphoribosyltransferase (NAPRTase) family and is thought to be involved in many important biological processes, including metabolism, stress response and aging. This gene has a pseudogene on chromosome 10. [provided by RefSeq, Feb 2011] (NCBI Entrez Gene Database, 10135)
Set type: biological term
Association: gene-biological term associations from literature-supported statements describing functions of genes
Measurement: association by literature curation

Genes (26):
AKT1, CCL2, CXCL8, DAB2, FOXO3, FTO, GADD45A, GPX3, IL1B, IL6, MAPK1, MAPK3, MEF2C, MIR182, MMP1, NAMPT, NAPRT, NR3C1, PTGS2, RBP4, SIRT1, SIRT3, SOD2, STAT5A, TNF,
TP53
